Organism: Homo sapiens
Source: miEAA, GO Annotations indirect mature

microRNAs (25):
- hsa-miR-3064-5p
- hsa-miR-3194-5p
- hsa-miR-328-5p
- hsa-miR-331-3p
- hsa-miR-3652
- hsa-miR-3943
- hsa-miR-4430
- hsa-miR-4505
- hsa-miR-4676-5p
- hsa-miR-4690-3p
- hsa-miR-4713-5p
- hsa-miR-4731-5p
- hsa-miR-5088-3p
- hsa-miR-5685
- hsa-miR-575
- hsa-miR-5787
- hsa-miR-629-3p
- hsa-miR-637
- hsa-miR-6504-5p
- hsa-miR-6795-5p
- hsa-miR-6842-3p
- hsa-miR-6858-3p
- hsa-miR-6885-5p
- hsa-miR-6887-5p
- hsa-miR-7109-5p

microRNA set: translation factor activity, non-nucleic acid binding (GO:0045183)
